# penetration of zona pellucida

Organism: Bos taurus
Source: Gene Ontology annotations
Aspect: biological process
Evidence codes: IBA biological aspect of ancestor; IEA electronic annotation

The infiltration by sperm of the zona pellucida to reach the oocyte. The process involves digestive enzymes from a modified lysosome called the acrosome, situated at the head of the sperm.

Genes annotated directly (2):
- TNP2 (transition protein 2): involved in, IBA
- HYAL3 (hyaluronidase 3): involved in, IEA

Identifier: GO:0007341
Parent terms: is a multi-multicellular organism process; is a multicellular organismal reproductive process; part of single fertilization
